Organism: Homo sapiens
Source: ChEA3 tissue library, colon
Content: genes co-expressed with the factor in samples of this tissue

Co-expressed genes (300):
RPL37AP1, RP11-541E12.1, SUPT20HL2, NKAPL, AC037459.4, HIGD2B, RFESD, EIF4BP9, ZNF324B, SDR42E2, SPMAP2L, HAPLN2, CIMIP2B, RP11-729L2.2, STAG3L1, RBM14-RBM4, PMS2P2, RIBC2, PROCA1, U91328.2, ZNF235, RP11-195F19.5, C5orf34, CORO6, RAP2CP1,
UBE2F-SCLY, MTERF2, STYXL1, RP11-174O3.3, CTD-2135J3.4, RP11-211N8.3, RP11-97C18.1, ABHD17AP6, RP1-313L4.4, TEC, HNRNPA1P36, C16orf86, ADRB2, ZKSCAN8P1, NGF, WDR86, ADHFE1, FRG2C, RP11-290H9.2, NLRP14, SNAP47, FDXACB1, CYB5D2, KCTD7, FMC1,
DEMA1, AC009487.6, FAR2P3, ZNF528, RP11-209A2.1, PABPC5, SHF, RP11-846F4.6, ZBED8L, SPMIP6, NTMT1, EXTL1, KANSL1L, FHL5, ELP6, ZNF248, C9orf43, RP11-211G3.2, METTL1, NUDT13, ABHD5, ZNF570, CETN3, KCNAB3, HES1,
SH3BGR, NHEJ1, ETV2, H2BC20P, RUFY1, COQ7, BCL7B, LNP1, OSER1, NOL3, HPF1, AC069368.3, LIMS3, TMUB2, PIAS3, ZBED8, LINC02693, QRICH1, DNAAF19, PDHX, SLC25A41, UST, SYN3, PCDHGC4, LIN37,
USP42, LYSMD4, TMEM17, C18ORF21, C2orf42, MROH8, FOXO3B, TMEM200B, ADPRM, NUDT18, AC010646.3, MPV17L2, CCDC163, HSPB7, TSSK6, FHL3, ZNF821, ZBTB16, BEX4, HNRNPKP4, HELQ, CCDC142, CEP170P1, AC129778.2, PRR3,
ATRIP, CTD-2554C21.1, HIRIP3, LIN7B, DOLPP1, TPTE2P5, COQ10B, EP400P1, COL8A2, CCNH, CEP295NL, CCDC71, CMC4, YPEL4, SEMA6C, GASK1A, CITED4, TAF6L, RIN2, TMEM216, PANK2, BORCS6, SLU7, TMEM239, WDR74,
CHUK, ZNF343, TRADD, DEAF1, NIPSNAP3B, CTD-2410N18.5, ITGB1BP2, KHDRBS3, KMT5C, RP11-51L5.7, TGDS, ZNF728, MRPS28, CTD-3092A11.1, IL23A, RNF13, RELL1, MKKS, VASN, MRPL55, PNCK, RAB4B-EGLN2, FAM76A, ZNF595, ZDHHC1,
TMEM60, EID2B, AP4M1, RNF10, IWS1, NIF3L1, SLC25A14, SETD9, GPRASP2, RPS10P3, THUMPD2, ANAPC15, BRSK2, POP4, SPPL3, RSRC2, RP11-452D2.2, ZNF540, IFT43, AC138969.4, RIC8A, OSR1, AKAP8L, PARP16, DENND6A,
EEF1AKMT1, RP11-89K11.1, PAOX, APH1B, DZIP1L, PRSS36, SDAD1P1, ALG5, AC006486.9, WDR83, KLF15, GLTPD2, CSRNP2, SAP30, H3-7, AGTR1, HSD11B1, SOX13, ARTN, ASH2L, CLHC1, RNFT1, KLHL35, MDGA1, FAAP24,
SAYSD1, PPP1R3F, SLC39A1, CEP20, EMILIN3, MTHFR, DNM1P47, GLB1L, CCDC8, SH3BP5L, TOMM40L, ST20-MTHFS, EFHB, TMEM8B, UBXN10, TRO, UBAP2, COL24A1, BAHCC1, RRP8, TTC1, TOLLIP, TADA1, ING1, SKIC3,
SUGP1, BPI, PHOSPHO2, PRRT1, POTEKP, ZNF566, ZNRD2, VCPKMT, TAF10, CARD9, EFL1, CA5BP1, LAGE3, ARMC5, TENT5B, RANBP1, MEPCE, GNG5P5, RAB3A, RADIL, ZNF707, SF3B4, CTB-31C7.3, RUMY1, ABCF3,
GU182343.7, RP11-157F24.1, DUSP10, RP1-81D8.6, RP11-373F14.1, PRICKLE3, RP11-864I4.1, RP11-17E15.1, B4GAT1, AC011233.2, RP11-841C19.4, GS1-115M3.4, RP13-177J6.1, RP13-177J6.2, CYCSP30, AB019438.66, AC004866.1, AC005042.1, AC005176.1, AC005176.3, AC006133.3, AC006499.9, AC007274.5, AC007322.5, AC008622.1

Transcription factor: HOXA2 (homeobox A2)
